Cell type: Neutrophils, Splenocytes
Species: Mus musculus
Database: singleCellBase
Papers: An Agonistic Anti-CD137 Antibody Disrupts Lymphoid Follicle Structure and T-Cell-Dependent Antibody Responses
Tissue: Splenocytes

Markers, PMID 32699843 (1):
S100a8
